Organism: Danio rerio
Source: Alliance of Genome Resources curated wild-type expression
Aspect: zebrafish anatomy

Genes expressed here (20):
- bmp5 (bone morphogenetic protein 5): (Larval:Day 4, RNA in situ) PMID:27790787
- dlx2a (distal-less homeobox 2a): (Pharyngula:Prim-15, RNA in situ) PMID:32061871; (Pharyngula:Prim-15, RNA in situ) PMID:18929555; 5 more
- dlx3b (distal-less homeobox 3b): (Larval:Day 4, RNA in situ) PMID:16509892
- dlx4b (distal-less homeobox 4b): (Hatching:Long-pec, RNA in situ) PMID:16509892
- dlx5a (distal-less homeobox 5a): (Larval:Protruding-mouth, RNA in situ) PMID:16509892
- dlx6a (distal-less homeobox 6a): (Larval:Protruding-mouth, RNA in situ) PMID:16509892
- etsrp (ETS1-related protein): (Pharyngula:Prim-25, RNA in situ) PMID:28746880
- gja5a (gap junction protein, alpha 5a): (Larval:Day 4, RNA in situ) PMID:14704230
- hand2 (heart and neural crest derivatives expressed 2): (Pharyngula:Prim-15, RNA in situ) PMID:22562198; (Hatching:Long-pec, RNA in situ) PMID:29353058; 2 more
- hoxa4a (homeobox A4a): (Hatching:Long-pec, RNA in situ) PMID:18627100
- hoxb4a (homeobox B4a): (Hatching:Long-pec, RNA in situ) PMID:18627100
- kdrl (kinase insert domain receptor like): (Pharyngula:Prim-25, RNA in situ) PMID:28746880
- nkx2-5 (NK2 homeobox 5): (Pharyngula:Prim-25, RNA in situ) PMID:31974005
- nkx3-2 (NK3 homeobox 2): (Hatching:Long-pec, RNA in situ) PMID:33678174
- pbx1a (pre-B-cell leukemia homeobox 1a): (Hatching:Long-pec, RNA in situ) PMID:20108353; (Larval:Protruding-mouth, RNA in situ) PMID:20108353; 3 more
- satb2 (SATB homeobox 2): (Pharyngula:Prim-25, RNA in situ) PMID:21089028
- snai1a (snail family zinc finger 1a): (Hatching:Pec-fin, RNA in situ) PMID:8306883; (Pharyngula:Prim-25, RNA in situ) PMID:8306883
- sox9a (SRY-box transcription factor 9a): (Hatching:Long-pec, RNA in situ) PMID:26030420; (Larval:Protruding-mouth, RNA in situ) PMID:26030420
- tie1 (tyrosine kinase with immunoglobulin-like and EGF-like domains 1): (Pharyngula:Prim-25, RNA in situ) PMID:28746880; (Pharyngula:Prim-25, RNA in situ) PMID:30067987
- twist1a (twist family bHLH transcription factor 1a): (Hatching:Long-pec, RNA in situ) PMID:23165295

Further genes annotated to more specific terms (11):
- adarb1a (adenosine deaminase RNA specific B1a)
- brpf1 (bromodomain and PHD finger containing, 1)
- cdh5 (cadherin 5)
- col15a1b (collagen, type XV, alpha 1b)
- eif3ea (eukaryotic translation initiation factor 3, subunit E, a)
- gcm2 (GCM transcription factor 2)
- gnav1 (guanine nucleotide binding protein (G protein) alpha v1)
- hdac4 (histone deacetylase 4)
- klf2a (KLF transcription factor 2a)
- mir126a (microRNA 126a)
- stat4 (signal transducer and activator of transcription 4)

Structure: pharyngeal arch 5
Identifier: ZFA:0001608
Synonyms: branchial arch 3; gill arch 3; visceral arch 5
Parent terms: is a pharyngeal arch 3-7
Child terms with annotated genes: pharyngeal arch 5 skeleton (11); aortic arch 5 (7)
